Organism: Homo sapiens
Source: Human Phenotype Ontology gene annotations

Genes with this phenotype in their diseases (1):
- PCNT (pericentrin): microcephalic osteodysplastic primordial dwarfism type II (OMIM:210720, occasional)

Further genes annotated to more specific terms (8):
TFAP2B TOP2B SF3B4 NOG IHH UBAP2L GDF5 BMPR1B

Phenotype: Distal symphalangism
Identifier: HP:0100263
Synonyms: Symphalangism, distal
Parent terms: is a Synostosis involving digits
Child terms with annotated genes: Distal finger symphalangism (8)
